GW 501516
Homo sapiens, Harmonizome dataset CTD Gene-Chemical Interactions

An aromatic ether that is phenoxyacetic acid in which the phenyl group is substituted at position 2 by a methyl group and at position 4 by a (1,3-thiazol-5-ylmethyl)sulfanediyl group, and in which the 1,3-thiazolyl group is substituted at positions 2 and 4 by p-trifluoromethylphenyl and methyl groups, respectively. (Chemical Entities of Biological Interest Ontology, CHEBI_73726)

Link: http://ctdbase.org/detail.go?type=chem&acc=C425931
Set type: chemical
Association: gene-chemical associations by manual literature curation
Measurement: association by literature curation

Genes (11):
- ABCA1 (ATP binding cassette subfamily A member 1)
- PARP1 (poly(ADP-ribose) polymerase 1)
- RELA (RELA proto-oncogene, NF-kB subunit)
- PPARA (peroxisome proliferator activated receptor alpha)
- PPARD (peroxisome proliferator activated receptor delta)
- MMP9 (matrix metallopeptidase 9)
- APOA1 (apolipoprotein A1)
- MDM2 (MDM2 proto-oncogene)
- NR1H3 (nuclear receptor subfamily 1 group H member 3)
- TNF (tumor necrosis factor)
- PPARG (peroxisome proliferator activated receptor gamma)
